Disease: complex cortical dysplasia with other brain malformations 6
Species: Homo sapiens
Database: Alliance of Genome Resources disease annotations
Description: A complex cortical dysplasia with other brain malformations that has material basis in autosomal dominant inheritance of heterozygous mutation in the tubulin beta class I (TUBB) gene on chromosome 6p21.
Identifier: DOID:0090136
Synonyms: CDCBM6
Parent terms: is a autosomal dominant disease; is a complex cortical dysplasia with other brain malformations
Evidence codes: IAGP association of genotype and phenotype

Associated genes (1):
- TUBB (tubulin beta class I): implicated, IAGP
